# Atp6v1b2

Organism: Mus musculus
Source: miEAA, miRTarBase mature

microRNAs (3):
mmu-let-7b-5p mmu-miR-19b-3p mmu-miR-324-3p
